Photorhabdus luminescens: curated Gene Ontology annotations
Source: UniProt-GOA
Evidence codes: IPI physical interaction; ISS sequence or structural similarity

plasma membrane (cellular component, GO:0005886)
- lsrA (Autoinducer 2 import ATP-binding protein LsrA): located in, ISS

identical protein binding (molecular function, GO:0042802)
- tcdA (TcdA1): enables, IPI with UniProtKB:Q9RN43 PMID:23515159; enables, IPI with UniProtKB:Q9RN43 PMID:24572368; enables, IPI with UniProtKB:Q9RN43 PMID:27571177
